Organism: Homo sapiens
Source: Enrichr library Rare Diseases GeneRIF ARCHS4 Predictions
Set type: genes associated with a disease
Resource: https://www.ncbi.nlm.nih.gov/gene/about-generif

Genes (200):
ABCC1 ABCD1 ABL1 ACIN1 ACTN1 ACTN4 AKT1 AKT1S1 ANAPC2 ANKRD52 AP1B1 AP3D1 APH1A APLP2 ARF3 ARHGAP35 ARHGEF11 ARHGEF2 ATN1 ATP13A3 ATP2A2 ATRN ATXN2L ATXN7L3 BAG6
BCL9L BLTP2 CALR CAPNS1 CARM1 CCAR2 CDC42BPB CENPB CHMP4B CHPF2 CIC CLCN7 CLPTM1 CLTC CLUH CMTR1 CNOT12 CNOT3 CYFIP1 DAPK3 DLST DNAJC5 DNM2 DVL3 DYNC1H1
EIF3B EIF4G1 ERF FAM120A FAM168B FBXL19 FLII FLNA GAA GAK GALNT2 GANAB GBF1 GCN1 GNB1 GNB2 GNS GPR107 GRINA GTF3C1 HDLBP HIRA HMGXB3 HNRNPL HNRNPUL1
HTT HUWE1 IGF2R INF2 INPPL1 INTS1 IRAK1 ISY1-RAB43 KDM5C KHSRP KIF1C KLF16 LAMB2 LAMP1 LASP1 LRP1 LRRC59 MAN1B1 MAP4 MAPKAPK2 MFN2 MGAT1 MGAT4B MINK1 MMP14
MOGS MPRIP MYH9 MYO1C MYO9B NACC1 NAGLU NCOR2 NDST1 NELFB NEURL4 NFE2L1 NIBAN2 NOMO1 NOP9 NOTCH2 NUCB1 NUMA1 OGDH OGFR PACSIN2 PCNX3 PHRF1 PICALM PIEZO1
PIP5K1C PKM PLEKHM2 PLXNB2 PNPLA6 POLR2A PPP1R12C PPP1R9B PPP6R1 PRKACA PRKCSH PRPF19 PRPF8 PRR12 PRRC2A PSAP PTPA PTPN23 RAB35 RAB5C RAD23B RAPGEF1 REXO1 SART1 SBF1
SBNO2 SCAF1 SDF4 SEC16A SEC61A1 SENP3 SEPTIN9 SH3BP5L SKI SLC12A4 SLC39A7 SLC4A2 SMG5 SPTAN1 SRCAP SRRM2 STRN4 SUPT6H SURF4 SZRD1 TAOK2 TBC1D9B TFE3 TIMP2 TLN1
TMEM127 TMEM259 TMEM63B TPCN1 TPD52L2 TRAF7 TRAPPC10 TRIO TRIP12 TRRAP U2AF2 UBA1 UBE2Z UBR4 UPF1 USP19 USP5 WDR1 WDR81 XAB2 YKT6 ZC3H7B ZDHHC5 ZNF865 ZSWIM8

Set: Hypergonadotropic ovarian failure familial or sporadic
